GO term: regulation of miRNA processing
Species: Xenopus laevis
Database: Gene Ontology annotations
Description: Any process that modulates the frequency, rate or extent of microRNA processing.
Identifier: GO:1903798
Synonyms: regulation of gene silencing by miRNA, production of miRNAs; regulation of microRNA-mediated gene silencing, production of microRNAs
Parent terms: is a regulation of regulatory ncRNA processing
Regulates: regulates miRNA processing
Child terms with annotated genes: negative regulation of miRNA processing (1); regulation of pre-miRNA processing (1)
Aspect: biological process
Evidence codes: IEA electronic annotation

Genes annotated directly (2):
- tarbp2.L (TARBP2 subunit of RISC loading complex L homeolog): acts upstream of or within, IEA
- tarbp2.S (TARBP2 subunit of RISC loading complex S homeolog): acts upstream of or within, IEA

Further genes annotated to more specific terms (1):
bcdin3d.L
